Phenotype: cell lysis during cellular response to salt stress
Species: Schizosaccharomyces pombe
Database: PomBase single-locus phenotype annotations
Description: An inviable phenotype observed in the vegetative growth phase of the life cycle in which a cell lyses, i.e. the plasma membrane ruptures and cytoplasm is lost, during a cellular response to salt stress. Note that in fission yeast cell lysis, the integrity of the cell wall is also compromised.
Identifier: FYPO:0003015
Synonyms: cell lysis during cellular response to salt stress during vegetative growth; cytolysis during cellular response to salt stress; inviable, lysed cell during cellular response to salt stress; lysed cell in response to salt stress
Parent terms: is a vegetative cell lysis

Genes whose perturbation gives this phenotype (2):
- plb1 (lysophospholipase 1): plb1delta (deletion, microscopy) PMID:12715160
- sty1 (mitogen-activated protein kinase Sty1): spc1-M13 (unknown, Not assayed or wild type, microscopy) PMID:7501024
